FEM1C
Homo sapiens, miEAA, miRTarBase mature

microRNAs (112):
hsa-miR-548j-3p, hsa-miR-548w, hsa-miR-6835-3p, hsa-miR-3646, hsa-miR-548bb-5p, hsa-miR-3123, hsa-miR-302d-3p, hsa-miR-548ae-5p, hsa-miR-8054, hsa-miR-302b-3p, hsa-miR-548c-5p, hsa-miR-17-5p, hsa-miR-5590-3p, hsa-miR-4680-3p, hsa-miR-4635, hsa-miR-142-5p, hsa-miR-548h-5p, hsa-miR-512-3p, hsa-miR-4751, hsa-miR-548au-5p, hsa-miR-548ad-5p, hsa-miR-548ah-5p, hsa-miR-548aq-3p, hsa-miR-1278, hsa-miR-4796-3p,
hsa-miR-548d-5p, hsa-miR-3609, hsa-miR-548k, hsa-miR-5579-5p, hsa-miR-520a-3p, hsa-miR-302e, hsa-miR-548am-5p, hsa-miR-548am-3p, hsa-miR-548o-5p, hsa-miR-548ah-3p, hsa-miR-1224-5p, hsa-miR-6858-5p, hsa-miR-548ay-5p, hsa-miR-106a-5p, hsa-miR-3925-5p, hsa-miR-548ae-3p, hsa-miR-548l, hsa-miR-548ar-3p, hsa-miR-5004-5p, hsa-miR-3185, hsa-miR-5187-3p, hsa-miR-372-3p, hsa-miR-302a-3p, hsa-miR-1253, hsa-miR-18a-5p,
hsa-miR-7109-3p, hsa-miR-548f-3p, hsa-miR-548aq-5p, hsa-miR-559, hsa-miR-224-3p, hsa-miR-577, hsa-miR-519d-3p, hsa-miR-338-5p, hsa-miR-106b-5p, hsa-miR-373-3p, hsa-miR-5680, hsa-miR-95-5p, hsa-miR-548g-3p, hsa-miR-548ap-5p, hsa-miR-526b-5p, hsa-miR-302c-3p, hsa-miR-520e-3p, hsa-miR-1914-5p, hsa-miR-548ar-5p, hsa-miR-3140-5p, hsa-miR-4422, hsa-miR-548ak, hsa-miR-183-3p, hsa-miR-548b-5p, hsa-miR-548av-5p,
hsa-miR-20a-5p, hsa-miR-548y, hsa-miR-153-3p, hsa-miR-6811-3p, hsa-miR-4689, hsa-miR-548ab, hsa-miR-1197, hsa-miR-548az-3p, hsa-miR-548aj-3p, hsa-miR-103a-3p, hsa-miR-526b-3p, hsa-miR-4709-3p, hsa-miR-93-5p, hsa-miR-548x-3p, hsa-miR-5003-3p, hsa-miR-16-5p, hsa-miR-3121-3p, hsa-miR-520c-3p, hsa-miR-3976, hsa-miR-20b-5p, hsa-miR-548as-5p, hsa-miR-3915, hsa-miR-548j-5p, hsa-miR-522-3p, hsa-miR-20b-3p,
hsa-miR-548a-5p, hsa-miR-520b-3p, hsa-miR-3117-3p, hsa-miR-548i, hsa-miR-584-5p, hsa-miR-3662, hsa-miR-411-5p, hsa-miR-548e-3p, hsa-miR-1258, hsa-miR-1183, hsa-miR-548a-3p, hsa-miR-520d-3p
